Organism: Homo sapiens
Source: Enrichr library DisGeNET
Set type: genes associated with a disease
Resource: https://www.disgenet.org

Genes (14):
- BAAT (bile acid-CoA:amino acid N-acyltransferase)
- BRD2 (bromodomain containing 2)
- CACNA1D (calcium voltage-gated channel subunit alpha1 D)
- FUZ (fuzzy planar cell polarity protein)
- GCK (glucokinase)
- KCNJ11 (potassium inwardly rectifying channel subfamily J member 11)
- LEP (leptin)
- LRP1B (LDL receptor related protein 1B)
- MAP3K5 (mitogen-activated protein kinase kinase kinase 5)
- PLAC8 (placenta associated 8)
- PPARG (peroxisome proliferator activated receptor gamma)
- PPP1R3A (protein phosphatase 1 regulatory subunit 3A)
- SLC2A1 (solute carrier family 2 member 1)
- VANGL1 (VANGL planar cell polarity protein 1)

Gene set: maternal hyperglycemia
